microRNA set: TIMM17A
Species: Homo sapiens
Database: miEAA, NPInter mature

microRNAs (87):
hsa-miR-101-3p, hsa-miR-105-3p, hsa-miR-106a-3p, hsa-miR-106b-3p, hsa-miR-1183, hsa-miR-1208, hsa-miR-1224-3p, hsa-miR-1236-3p, hsa-miR-1272, hsa-miR-1305, hsa-miR-133a-3p, hsa-miR-133b, hsa-miR-134-5p, hsa-miR-143-3p, hsa-miR-144-3p, hsa-miR-181a-3p, hsa-miR-181b-5p, hsa-miR-181c-3p, hsa-miR-181d-5p, hsa-miR-1825, hsa-miR-18a-3p, hsa-miR-18b-5p, hsa-miR-1911-3p, hsa-miR-205-3p, hsa-miR-2052,
hsa-miR-20b-3p, hsa-miR-219a-5p, hsa-miR-223-3p, hsa-miR-29a-3p, hsa-miR-29b-2-5p, hsa-miR-300, hsa-miR-302a-3p, hsa-miR-302b-3p, hsa-miR-302d-3p, hsa-miR-302e, hsa-miR-3065-3p, hsa-miR-30a-3p, hsa-miR-30b-3p, hsa-miR-30c-1-3p, hsa-miR-30d-3p, hsa-miR-30e-3p, hsa-miR-3133, hsa-miR-3135a, hsa-miR-3142, hsa-miR-3143, hsa-miR-3153, hsa-miR-3182, hsa-miR-3184-3p, hsa-miR-3188, hsa-miR-340-5p,
hsa-miR-372-3p, hsa-miR-373-3p, hsa-miR-381-3p, hsa-miR-382-5p, hsa-miR-383-5p, hsa-miR-384, hsa-miR-423-5p, hsa-miR-4262, hsa-miR-452-3p, hsa-miR-4735-5p, hsa-miR-493-5p, hsa-miR-494-3p, hsa-miR-498-5p, hsa-miR-500a-3p, hsa-miR-501-3p, hsa-miR-505-3p, hsa-miR-506-3p, hsa-miR-513b-5p, hsa-miR-519d-3p, hsa-miR-520a-5p, hsa-miR-520b-3p, hsa-miR-520c-3p, hsa-miR-520d-5p, hsa-miR-520e-3p, hsa-miR-520f-3p,
hsa-miR-526b-3p, hsa-miR-543, hsa-miR-584-5p, hsa-miR-589-3p, hsa-miR-651-5p, hsa-miR-7-1-3p, hsa-miR-7-2-3p, hsa-miR-758-3p, hsa-miR-770-5p, hsa-miR-890, hsa-miR-93-3p, hsa-miR-943
